Hypertension
Homo sapiens, Enrichr library GeDiPNet 2023

Set type: genes associated with a disease
Resource: http://gedipnet.bicnirrh.res.in/

Genes (550):
ABCB6 ABCC1 ABCC6 ABCG5 ABCG8 ACAT1 ACE ACE2 ACTA2 ACTN4 ACVRL1 ADA2 ADAMTSL4 ADCY5 ADD1 ADIPOQ ADRA2A ADRB1 AFG3L2 AGAP1 AGT AGTR1 AGTR2 AHR AIP
ALAD ALB ALMS1 ALOX15 ALX4 ANGPTL6 ANTXR2 ANXA1 AOC1 AOC3 APBB1IP APOA1 APOB APOE AQP1 AR ARHGAP31 ARHGAP42 ARL6 ARMC5 ATOX1 ATP1A1 ATP1A2 ATP1B1 ATP2B1
ATP2B3 ATXN2 AVP B2M BAG6 BANF1 BAZ1B BBIP1 BBS1 BBS10 BBS12 BBS2 BBS4 BBS5 BBS7 BBS9 BCL2 BDKRB2 BMPR2 BNC2 BORCS7 BORCS7-ASMT BRCA2 BSCL2 BST1
C3 CACNA1C CACNA1D CACNA1H CACNA2D1 CACNB2 CALCA CALR CALY CAPZA1 CASZ1 CAT CAV1 CBS CC2D2A CCDC28B CCL2 CCN2 CCND1 CD2AP CD36 CD46 CDH18 CDH23 CDKN2B-AS1
CELA2A CEP164 CEP19 CEP290 CERS5 CETP CFAP418 CFB CFH CFHR1 CFHR3 CFI CLCN2 CLCNKA CLDN19 CLIP2 CMA1 CNNM2 COL1A1 COL3A1 COL4A1 COL4A3 COL4A4 COL4A5 COL5A1
COL5A2 COQ7 CORIN CPOX CRHR2 CRIP3 CRP CTLA4 CUL3 CUX2 CXCL2 CXCR2 CYBA CYBB CYP11B1 CYP11B2 CYP17A1 CYP1A1 CYP21A2 CYP3A5 DARS2 DIS3L2 DNAAF1 DNAJB11 DPEP1
DRD2 DUSP5 DYRK1B ECE1 EDA EDA2R EDN1 EDN3 EDNRA EGFR EIF4BP8 ELN ELP1 EML6 ENG ENPEP ENPP1 EPO ERAP1 ERCC4 ERCC6 ERCC8 EXT2 F11 F12
FAM131A FBN1 FES FGA FGD4 FGD5 FGF5 FGFR2 FIG4 FLT1 FMO3 FMR1 FN1 FOS FOXE3 FOXF1 FRMD3 FURIN FUZ FXYD2 G6PC1 GAL GATA5 GBA1 GCG
GCH1 GCLC GJA1 GJA4 GJA5 GJC1 GLA GLP1R GML GNAS GNB3 GNRH1 GP1BA GPC3 GPR101 GPR20 GPR39 GPX1 GRK2 GRK6 GSK3B GSTA5 GSTP1 GSTT1 GSTT2
GTF2I GTF2IRD1 GUCY1A1 H19 HBB HECTD4 HFE HGD HIF1A HLA-DPA1 HLA-DPB1 HMBS HMGCS2 HMOX1 HOTTIP HOXA-AS2 HOXA11 HOXA3 HOXB7 HP HPSE2 HRH3 HSD11B1 HSD11B2 HSPB8
HTR2B ICAM1 IDUA IER3 IFIH1 IFT172 IFT27 IFT54 IGF1 IKBKB IKZF5 IL1B IL6 INF2 INPPL1 INS INVS IQCB1 ITGA8 ITM2B JAK2 JUN KCNJ1 KCNJ5 KCNK3
KCNMB1 KCTD1 KIF1B KLHL29 KLHL3 KLK1 KNG1 KRT18 KRT8 L3MBTL4 LARS2 LDLR LDLRAP1 LEMD3 LEP LEPR LHB LIMK1 LINC00862 LINC02875 LMNA LMX1B LOX LPL LRIG2
LRP6 LRRC10B LRRC7 LSP1 LTF LYN LYZ LZTFL1 MACROD2 MAFB MAT2A MC2R MC4R MDH1 MEF2A MFAP5 MGP MICALL2 MKKS MKS1 MLXIPL MMP14 MMP2 MMP9 MOV10
MPL MT-CO1 MT-CO2 MT-CO3 MT-CYB MT-ND1 MT-ND4 MT-ND5 MT-ND6 MT-TC MT-TE MT-TF MT-TH MT-TK MT-TL1 MT-TQ MT-TS1 MT-TS2 MT-TV MT-TW MTOR MTTP MUC1 MYD88 MYH11
MYH7 MYH9 MYLK MYO6 MYO9B NCF1 NDUFS3 NEDD4L NF1 NFATC2 NFIX NFU1 NHERF2 NKX2-5 NOD2 NOS2 NOS3 NOTCH1 NOTCH2 NOTCH3 NOX4 NPHP1 NPHP3 NPHP4 NPPA
NPPB NPR1 NPTN NR3C1 NR3C2 NSMCE2 NT5C2 OFD1 OLR1 OR5B12 ORAI1 OSGEP OXSR1 OXT P4HA2 PAM16 PCSK9 PDE11A PDE3A PDE8B PGPEP1 PHF21A PKD1 PKD2 PKHD1
PLAT PLCE1 PLEKHG1 PLEKHH2 PLG PLIN1 PMM2 POMC POR POU3F4 POU6F2 PPARA PPARG PPBP PRKACA PRKAR1A PRKCD PRKG1 PROC PRRX1 PRTN3 PSTK PTEN PTGIS PTGS2
PTH PTPMT1 PTPN1 PTPN11 PTPN22 RALBP1 RBM47 REG3G RELA REN REST RFC2 RGL3 RGS2 RGS5 RPGRIP1L RPS6KB1 RPTOR SCNN1A SCNN1B SCNN1G SDCCAG8 SELP SERPINA6 SERPINE1
SGCZ SH2B3 SLC12A2 SLC12A3 SLC12A9 SLC22A7 SLC25A11 SLC2A10 SLC37A4 SLC39A8 SLC52A2 SLC52A3 SLC6A18 SLC6A2 SMAD3 SMAD4 SMAD6 SMARCAL1 SOD1 SOD2 SOD3 SRGAP3 STAT1 STIM1 STK11
STK3 STK39 STN1 STOX1 SUGCT SWAP70 TACR1 TAF1C TARID TBL2 TBX2 TET2 TGFB1 TGFB2 TGFB3 TGFBR1 TGFBR2 TGFBR3 TGM2 TH THBD THPO TIMP1 TLR1 TLR4
TMEM212 TMEM237 TMEM67 TMEM70 TNF TNFRSF11A TNFRSF11B TNXB TP53 TPM1 TRH TRIM28 TRIM32 TRIP11 TRIP13 TRPC3 TRPC5 TRPC6 TTC8 TUBB6 UCN UCP2 ULK4 UMOD USP8
UTS2 VAC14 VANGL1 VAV3 VCAM1 VDR VHL VWF WDPCP WDR19 WDR35 WNK1 WNK4 WNT2B WRN WT1 XRCC4 YES1 YY1AP1 ZDHHC2 ZFAT ZMPSTE24 ZNF318 ZNF536 ZNF831
